TG(18:0/20:4(5Z,8Z,11Z,14Z)/20:2n6)
Homo sapiens, Harmonizome dataset HMDB Metabolites of Enzymes

Link: http://www.hmdb.ca/metabolites/HMDB45195
Set type: metabolite
Association: protein-metabolite associations by manual literature curation
Measurement: association by literature curation

Genes (34):
APOA1, APOA4, APOA5, APOB, APOC3, APOE, CD36, CEL, CES1, CETP, CPT1A, CPT1B, CPT2, DGAT1, DGAT2, LIPA, LIPC, LIPE, LIPF, LIPG, LPL, MGLL, MOGAT1, MOGAT2, MOGAT3,
MTTP, P4HB, PLB1, PNLIP, PNLIPRP1, PNLIPRP2, PNPLA3, PNPLA4, SLC27A1
